Organism: Mus musculus
Source: Mouse Genome Informatics, Mammalian Phenotype annotations of single-gene genotypes

Genes whose perturbation gives this phenotype (2):
- Frem1 (Fras1 related extracellular matrix protein 1): Frem1<bat>/Frem1<bat> PMID:21507892
- Plg (plasminogen): Plg<tm1Jld>/Plg<tm1Jld> PMID:9473227

Phenotype: absent cornea epithelium
absence of the smooth stratified squamous epithelium that covers the outer surface of the cornea
Identifier: MP:0020856
Synonyms: absent corneal epithelium
Parent terms: is a abnormal cornea epithelium morphology
